Organism: Homo sapiens
Source: Harmonizome dataset GeneRIF Biological Term Annotations
Set type: biological term
Association: gene-biological term associations from literature-supported statements describing functions of genes
Measurement: association by literature curation

Genes (1017):
ABCB1, ABL1, ACAN, ACBD3, ACE, ACE2, ACHE, ACIN1, ACTB, ACTL6A, ACTN4, ACTR2, ACTR3, ADAM10, ADAMTS13, ADAMTS4, ADAMTS5, ADAR, ADCYAP1, ADD1, ADM, ADORA1, ADORA2A, AFDN, AGAP2,
AGRP, AGT, AHCTF1, AHR, AICDA, AIFM1, AIRE, AKAP1, AKAP5, AKAP6, AKAP8, AKIP1, AKT1, AKT3, ALOX5, AMOT, ANG, ANKRD6, ANXA1, APBA3, APC, APC2, APEX1, APOBEC3A, APOBEC3B,
APOBEC3G, APOBEC3H, APOD, APOE, APP, APPL1, APTX, AQP2, AR, ARF6, ARHGDIA, ARRB1, ARRB2, ARVCF, ASPH, ASPNAT, ATF4, ATF6, ATM, ATN1, ATR, ATXN1, ATXN3, ATXN7, BAG6,
BAHD1, BAK1, BARD1, BAX, BCL10, BCL2L10, BCL6, BCLAF1, BDNF, BEX2, BHLHE40, BIRC2, BIRC5, BLVRA, BMAL1, BMP7, BMPR1A, BMPR2, BNIP3, BRCA1, BRD2, BRD4, BRD7, BTBD6, C19orf33,
CACNA1A, CAD, CALB1, CALCA, CALCRL, CALM1, CALML5, CALR, CAMK2D, CAMK4, CARTPT, CASC3, CASP1, CASP2, CASP3, CASP7, CASP8, CASP9, CASS4, CAV1, CBX3, CC2D1A, CCAR2, CCL2, CCL3,
CCM2, CCN2, CCNA1, CCNA2, CCNB1, CCND1, CCND2, CCND3, CCNE1, CCNG1, CCNH, CCNL1, CCNL2, CCNT1, CCR4, CD24, CD40, CD44, CD74, CDC25A, CDC25B, CDC25C, CDC42, CDC6, CDC73,
CDH1, CDK1, CDK2, CDK4, CDK5, CDK5R1, CDK6, CDK7, CDK9, CDKL5, CDKN1A, CDKN1B, CDKN2A, CEBPA, CHAT, CHD4, CHEK1, CHFR, CHKA, CHMP2B, CHRNA6, CHUK, CIAPIN1, CIDEA, CIITA,
CILK1, CINP, CITED1, CITED2, CIZ1, CLIC1, CLIC4, CLIP1, CLK1, CLOCK, CLU, CNR1, COIL, COL1A1, COL1A2, COL2A1, COMMD1, COMT, COP1, COPS5, CPEB1, CPSF6, CRCP, CREB1, CREB3L1,
CREBBP, CREM, CRH, CRK, CRY1, CRY2, CRYAB, CSK, CSNK2A1, CSNK2B, CSTB, CTBP2, CTC1, CTNNB1, CTNNBIP1, CTSB, CTSL, CTSV, CUL4B, CXCL8, CXCR4, CYBB, CYGB, CYSLTR1, DACT1,
DAG1, DAXX, DBI, DCAF1, DCANP1, DCTN1, DDB1, DDC, DEDD, DEDD2, DEFB1, DEK, DGKE, DHCR24, DICER1, DISC1, DLL1, DMP1, DNAJA1, DNAJB1, DNAJB6, DNMT1, DNMT3A, DNMT3B, DOCK1,
DPP9, DPYSL5, DRD1, DRD2, DRD3, DROSHA, DST, DTNA, DTNBP1, DUSP1, DUSP2, DUSP4, DUT, DYNC1H1, DYRK1A, E2F1, E2F4, ECD, ECT2, EEF2, EGF, EGFR, EGLN1, EGLN3, EGR1,
EHD2, EIF2AK2, EIF3E, EIF3K, EIF4A3, EIF4E, EIF4EBP3, EIF4G1, EIF5A, ELANE, ELAVL1, ELK1, EMD, ENO1, EOLA1, EP300, EPCAM, ERBB2, ERBB4, ERF, ERN1, ESR1, ESR2, ETV6, EWSR1,
EXO1, EXTL3, EZR, FADD, FAF1, FAM162A, FAM9A, FAM9B, FAM9C, FANCA, FANCD2, FASLG, FASN, FAT1, FBXO7, FBXW11, FGF2, FGFR1, FHIT, FHL2, FHL3, FLI1, FMR1, FOLR1, FOS,
FOSB, FOXA2, FOXO1, FOXO3, FOXO4, FOXP2, FOXP3, FST, FSTL3, FXN, FXR1, G6PD, GABRA1, GABRA3, GABRB1, GAD1, GAK, GAL, GAPDH, GATA2, GATA4, GCHFR, GCK, GCKR, GDF5,
GDNF, GFER, GHRL, GJA8, GJD2, GLI1, GMNN, GNA13, GNAI1, GNRH1, GOLGA3, GPHN, GPN1, GPN3, GPR143, GPX4, GRB7, GRIN1, GRM5, GSK3B, GSPT1, GSPT2, GTF2H1, H1-2, H2AX,
H3-4, HAP1, HCN1, HCRT, HDAC1, HDAC2, HDAC5, HDGF, HES1, HEY1, HIC1, HIF1A, HIPK2, HK2, HMGA1, HMGB1, HMOX2, HNRNPA1, HNRNPA2B1, HNRNPC, HNRNPD, HNRNPU, HOTS, HOXA9, HOXD10,
HPSE, HRH2, HRH4, HSF1, HSP90AB1, HSPA1A, HSPA5, HSPA8, HSPA9, HSPB1, HTR1A, HTR3E, HTRA2, HTT, ID1, ID2, IFNA1, IFNAR2, IFNB1, IFNG, IGF1R, IGF2, IGF2BP1, IGFBP2, IGFBP3,
IGFBP5, IGFBP6, IKBKB, IKBKG, IL10, IL10RA, IL13, IL15, IL1B, IL33, IL37, IL6, IL6R, ILF3, ILK, IMPDH2, ING1, INO80, INPP5D, INPPL1, INS, INSR, IPMK, IPO5, IQGAP1,
IRF3, IRF9, IRS1, ITGAV, ITGB1BP1, JADE1, JAK2, JMJD6, JMY, JUN, JUP, KAT5, KCNK2, KDM8, KDR, KEAP1, KHDRBS1, KISS1, KIT, KL, KLF4, KLK4, KMT2A, KPNA1, KPNA2,
KPNA4, KPNB1, KRIT1, KRT8, LASP1, LATS1, LATS2, LBR, LEF1, LEPR, LGALS3, LGALS8, LIG4, LIMK1, LIMK2, LIMS1, LIN28B, LMNA, LMNB1, LMO2, LPAR1, LPP, LRP1, LRP10, LRP2BP,
LRRK2, LRRN3, LSG1, LTB4R, LYN, MACROD1, MAFB, MAOB, MAP2K1, MAP2K2, MAP2K4, MAP2K7, MAP3K14, MAP3K2, MAP3K5, MAPK1, MAPK12, MAPK14, MAPK3, MAPK7, MAPK8, MAPT, MARCHF7, MARVELD1, MAT2B,
MATK, MATR3, MBP, MC4R, MCC, MCM3AP, MCRS1, MDK, MDM2, MDM4, MECOM, MECP2, MED28, MEF2A, MEF2C, MET, MIR10B, MIR124-1, MIR200C, MIR27A, MIR29B1, MIR31, MKNK1, MLH1, MLH3,
MLLT10, MLLT3, MLXIPL, MMP14, MMP3, MMP7, MOBP, MOCS3, MRE11, MRPS18B, MRTFA, MSH2, MSN, MSRA, MSRB2, MST1R, MT-ATP6, MTA1, MTA2, MTHFD1, MTOR, MUC1, MUC5AC, MUTYH, MVP,
MYC, MYCBP, MYO1A, MYPN, MZF1, NAA10, NACC1, NANOG, NBN, NCAM1, NCOA1, NCOA2, NCOA4, NCOR2, NEDD4, NELFA, NELFB, NELFCD, NELFE, NES, NET1, NEU1, NEU3, NEWENTRY, NF1,
NF2, NFAT5, NFATC2, NFATC3, NFATC4, NFE2L2, NFKB1, NFKB2, NFKBIA, NFS1, NGB, NGF, NGFR, NHEJ1, NIN, NKX2-5, NKX3-2, NME1, NME2, NOS2, NOTCH1, NOX4, NPAT, NPFF, NPHP4,
NPM1, NPPA, NPY, NR3C1, NR3C2, NR4A1, NR4A2, NR5A1, NRG1, NTS, NUCLEOLIN, NUDT16, NUMA1, NUP153, NUP214, NUP88, NUP98, OGG1, OPRK1, OPRM1, OPTN, OSBPL1A, P2RY2, PABPC1, PABPN1,
PADI4, PAGR1, PAK1, PALB2, PARK7, PARN, PARP1, PAX6, PCNA, PDCD6, PDGFRA, PDIA3, PDPK1, PDYN, PEBP1, PELP1, PER1, PER2, PER3, PGR, PHB1, PHF20, PIAS1, PIAS2, PICALM,
PIF1, PIK3R1, PIN4, PINK1, PITX1, PKD1, PKM, PLA2G1B, PLAU, PLEC, PLEKHO1, PLK1, PLK3, PLP1, PLSCR1, PNN, POLH, POMC, POMP, POU5F1, POU5F1B, PPARD, PPARG, PPID, PPP1CA,
PPP1CB, PPP1R10, PPP1R12A, PPP1R8, PPP3CA, PPP3CB, PPP3R1, PRAME, PRDM2, PRDX2, PRKCD, PRKCE, PRKCI, PRKDC, PRKG1, PRKN, PRM1, PRM2, PRMT1, PRNP, PROK2, PROM1, PRPF31, PRPF8, PSMB9,
PTBP1, PTCH1, PTEN, PTF1A, PTH1R, PTK2, PTK2B, PTK6, PTMA, PTN, PTOV1, PTPA, PTPN11, PTPN2, PTPN6, PTRH2, QPCT, RAB11A, RABL6, RAC1, RAD18, RAD50, RAD51, RAD51B, RAD9A,
RAF1, RAMP2, RAMP3, RAN, RANBP2, RANBP9, RAP1A, RAP1B, RARA, RASSF1, RB1, RBFOX3, RBL2, RBM22, RBM8A, RCC1, RDX, REG3A, REL, RELA, REN, REST, RET, RETN, RGS2,
RGS22, RGS3, RGS4, RHOA, RHOC, RILP, RIPK1, RLN3, RNF112, RNF123, RNF125, RNMT, ROBO1, ROCK1, RORB, RPLP0, RPLP1, RPLP2, RPS6, RRM2, RUNX1, RUNX2, RUNX3, RXRA, RYBP,
S1PR4, SAMHD1, SAMSN1, SAP30, SARM1, SARS1, SBDS, SCAPER, SCN8A, SCRIB, SDC1, SDC4, SEC61B, SEH1L, SEM1, SENP1, SENP2, SERPINB1, SERPINB5, SERTAD1, SET, SETX, SF1, SF3B4, SFRP1,
SFRP2, SGK1, SH3D19, SHBG, SHC1, SHC4, SHMT1, SHOC2, SIGMAR1, SIRT2, SIRT3, SIVA1, SLBP, SLC10A2, SLC18A3, SLC1A2, SLC23A1, SLC23A2, SLC2A4RG, SLC6A4, SMAD1, SMAD2, SMAD3, SMAD4, SMAD5,
SMAD7, SMARCB1, SMN1, SNAI1, SNCA, SNCB, SNRPB, SNUPN, SOCS1, SOCS3, SOCS6, SOD1, SOD3, SOX2, SOX4, SP1, SPA17, SPN, SPRYD4, SPTAN1, SPTLC1, SREBF1, SREBF2, SRPK1, SRSF1,
SRSF10, SRSF7, SRY, SSB, SST, STAT1, STAT2, STAT3, STAT5A, STAT5B, STAT6, STK11, STK25, STRADA, SUGT1, SUMO1, SYNE1, SYP, TAC1, TAC3, TACC1, TACR1, TACR3, TAL1, TARDBP,
TBX21, TCERG1, TCF7L2, TDP1, TERT, TFAP2A, TFPI2, TGFB1, TGFB1I1, TGFBR2, TGM2, TGS1, THRA, THRB, TJP1, TJP2, TLE5, TLR2, TM4SF5, TMEM8B, TMPO, TMSB4X, TNF, TNFAIP1, TNFRSF1A,
TNFSF12, TNK2, TNPO1, TNPO2, TNPO3, TNRC6A, TOP1, TOP2A, TOP3A, TOP3B, TOPORS, TOR1A, TP53, TP53BP1, TP63, TP73, TRA2B, TRADD, TRAPPC2, TRIM21, TRIM22, TRIM27, TRIM41, TRIM5, TRIM8,
TRIP12, TRIP6, TRPM7, TRPV1, TSC2, TSG101, TSPY1, TUB, UBA2, UBA5, UBE2D1, UBE2E1, UCHL1, UCHL5, UCN, UFD1, UHMK1, UNG, UPF1, USO1, USP1, USP10, USP22, USP7, USP9X,
VCP, VDR, VEGFA, VGF, VIP, VIPR2, VPS39, VRK1, VSX2, WDR48, WEE1, WIF1, WNT1, WRN, WRNIP1, WT1, WTIP, WWOX, XBP1, XPA, XPC, XPO1, XPO5, XRCC4, XRCC5,
XRCC6, YAP1, YBX1, YWHAB, YWHAH, YY1, ZBTB16, ZBTB33, ZFHX3, ZIC2, ZIC3, ZNF148, ZNF268, ZNF346, ZNF366, ZNF395, ZPR1

Set: nucleus
A membrane-bounded organelle of eukaryotic cells in which chromosomes are housed and replicated. In most cells, the nucleus contains all of the cell's chromosomes except the organellar chromosomes, and is the site of RNA synthesis and processing. In some species, or in specialized cell types, RNA metabolism or DNA replication may be absent. (Gene Ontology, GO_0005634)
